Organism: Sus scrofa
Source: Gene Ontology annotations
Aspect: biological process
Evidence codes: IBA biological aspect of ancestor; IEA electronic annotation

Genes annotated directly (4):
- A0A8W4FIH2: involved in, IBA
- EEF2: involved in, IBA; IEA
- GTPBP1 (GTP binding protein 1): involved in, IBA
- GTPBP2 (GTP binding protein 2): involved in, IBA

Genes annotated directly: involved in, IEA; IBA (6):
EEF1A1, EEF1B2, EEF1G, EIF5A, LOC100514912, LOC100620900

Genes annotated directly: involved in, IEA (13):
A0A287B6Z9, A0A8W4F8X4, A0A8W4FH30, A0A8W4FLJ0, EEF1A2, EEF1D, EIF5A2, F1RNZ2, GFM1, RPLP1, RPLP2, TSFM, TUFM

Further genes annotated to more specific terms (33):
ABCE1, ANKZF1, ASCC2, ASCC3, DDRGK1, EEFSEC, ELAC1, GCN1, GIGYF2, HBS1L, KLHDC10, LTN1, MRPL44, MRPL58, MTRES1, MTRFR, NEMF, PELO, PTRH1, RACK1, RNF14, RNF25, SAYSD1, SECISBP2, SECISBP2L,
SEPSECS, TRIP4, TRNAU1AP, TRNT1, UFL1, UFSP2, USP10, ZNF598

GO term: translational elongation
The successive addition of amino acid residues to a nascent polypeptide chain during protein biosynthesis.
Identifier: GO:0006414
Synonyms: translation elongation
Parent terms: is a macromolecule biosynthetic process; part of translation
Child terms with annotated genes: cytoplasmic translational elongation (29); translational readthrough (5); mitochondrial translational elongation (7)
